microRNA set: COQ3
Species: Homo sapiens
Database: miEAA, NPInter mature

microRNAs (1):
hsa-miR-16-1-3p
